Organism: Mus musculus
Source: miEAA, GO Annotations indirect mature

microRNAs (1):
- mmu-miR-758-3p

microRNA set: betaine-aldehyde dehydrogenase activity (GO:0008802)
